microRNA set: Nlrp3
Species: Mus musculus
Database: miEAA, miRTarBase mature

microRNAs (1):
- mmu-miR-7a-5p
